Organism: Homo sapiens
Source: Gene Ontology annotations
Aspect: biological process
Evidence codes: IBA biological aspect of ancestor; IDA direct assay; IEA electronic annotation; IEP expression pattern; IMP mutant phenotype; ISS sequence or structural similarity; NAS non-traceable author statement; TAS traceable author statement

Genes annotated directly (15):
- DAZL (deleted in azoospermia like): involved in, TAS PMID:9288969
- TCP11 (t-complex 11): involved in, IEP PMID:1893875
- CELF1 (CUGBP Elav-like family member 1): involved in, NAS PMID:10893231
- DDX4 (DEAD-box helicase 4): involved in, IBA
- H1-9P (H1.9 linker histone, pseudogene): involved in, IDA PMID:14636221
- TDRD1 (tudor domain containing 1): involved in, ISS; IEA
- WT1 (WT1 transcription factor): involved in, ISS
- CELF4 (CUGBP Elav-like family member 4): involved in, NAS PMID:10893231
- STAU1 (staufen double-stranded RNA binding protein 1): involved in, IBA
- MOV10L1 (Mov10 like RNA helicase 1): involved in, IEP PMID:11279525
- DSP (desmoplakin): involved in, ISS; IEA
- NANOS3 (nanos C2HC-type zinc finger 3): involved in, IMP PMID:21421998
- STAU2 (staufen double-stranded RNA binding protein 2): involved in, IBA
- DZIP1 (DAZ interacting zinc finger protein 1): involved in, IEP PMID:15081113
- DEAF1 (DEAF1 transcription factor): involved in, TAS PMID:9773984

Genes annotated directly: involved in, IEA (9):
NPR2 FER GMCL1 ANGPT2 RNF2 GMCL2 DND1 TDRD5 RARA

Further genes annotated to more specific terms (262):
ELSPBP1, TTC21A, IFT81, CATSPERB, CATSPERD, CCER1, CFAP43, YTHDC2, FAM9B, TUBA8, PAFAH1B1, ABHD2, MYCBPAP, KLC3, RIMBP3, SOX30, TNP1, BRDT, AGFG2, SUFU, BSPH1, AMH, ZPBP2, IGF2, RSPH6A,
TPGS1, VDAC3, CFTR, BMPR1B, TTC12, NANOS1, PTN, CFAP69, RXFP2, CYLC1, CATSPER4, C14orf39, EDNRA, KAT5, IHO1, TRIP13, METTL3, ARMC2, GARIN1A, BBS2, TUT7, DNAH12, FNDC8, FOXL2, GLI1,
MECP2, TUBG1, DCAF13, DNALI1, TUT4, YBX2, ZAR1L, KAT8, NANOS2, SEMG1, PCSK4, TNFAIP6, PSME4, PABPC4L, FNDC3A, SPATA16, GK2, CCDC42, VPS13B, CFAP61, CFAP97D1, YTHDF2, SPEM3, CATSPERZ, CCNB1,
ZGLP1, CCDC181, ZPBP, EREG, TDRKH, TSSK1B, IQCN, DDX25, JAM2, DNMT3L, FIGLA, KMT2D, CATSPERQ, OSBP2, CEP128, CCDC159, SRPK1, NME5, ARMC12, MKKS, FAM9A, EDN1, CATSPERE, CCDC178, CCIN,
ZMYND15, SEPTIN14, TBC1D21, ADAD2, PABPC1L, CHN2, ZNF830, OOSP2, ACRBP, EPC1, CATSPER3, RAB24, DPY19L2P2, DNHD1, CCDC146, MARF1, SEPTIN12, RBM46, SYCP3, PDCL2, CFAP65, RIMBP3C, SLC26A3, TUBB8, ROPN1,
SPEM1, ADGRG2, AXDND1, DRC7, H2BC1, SLC9A8, CFAP53, ADGB, DPY19L2, GALNTL5, CIB1, IL12B, MEIG1, ZFP57, DHH, DIRAS3, CTCF, SEC23IP, PLD6, MEI4, CFAP157, ARMC3, ROPN1B, MOS, CCDC136,
CEP131, DRC9, FAM170A, REC114, NSUN7, TTLL5, WASHC5, SOHLH2, STK33, ZMYND12, CFAP58, KDM1B, SBF1, NPPC, DNAH7, DEFB1, ADCY10, PRKACA, ZP3, ZAR1, PIWIL1, PFN4, ING2, TTLL1, IZUMO3,
MDK, IQCF1, CDYL, STRA8, FXR1, H1-7, SPANXB1, CATSPER2, CCR6, EFCAB9, SPACA1, GABRB3, BBS4, KNL1, ANG, CCDC62, CCDC63, PDE3A, DNAH1, MEIOC, CEP57, BBOF1, CABYR, PRM1, TSSK4,
TSSK2, SPINK2, CHD5, DNAH3, RSPH1, SELENOF, TNP2, LRRC46, ACTL7A, TDRD7, SLC26A6, SPPL2C, PIWIL2, HORMAD1, ACTL9, SOHLH1, TSSK3, EIF4G3, CFAP54, PYGO1, HSPA2, SMARCA2, RNF8, NECTIN2, NPM2,
TDRD12, CFAP47, CATSPERH, PLN, YIF1B, TDRD6, TSSK6, MNS1, SPACDR, ROPN1L, GARIN1B, SUN5, SPAG17, CTCFL, FMN2, FAM9C, DYNLL1, LSM14B, CFAP206, PRM2, CATSPERG, CATSPER1, AGFG1, MEIOSIN, CCDC38,
CFAP20, CATSPERT, TMPRSS12, FSIP2, PRMT7, PTCH1, RFX2, RIMBP3B, ZDBF2, SEMG2, CFAP44, SPEF2

GO term: germ cell development
The process whose specific outcome is the progression of an immature germ cell over time, from its formation to the mature structure (gamete). A germ cell is any reproductive cell in a multicellular organism.
Identifier: GO:0007281
Synonyms: germ-cell development
Parent terms: is a developmental process involved in reproduction; is a cellular process involved in reproduction in multicellular organism; is a cell development; part of gamete generation
Child terms with annotated genes: spermatid development (195); germ-line stem cell division (2); oogenesis (64); oocyte development (38); genomic imprinting (11)
